GO term: chitin biosynthetic process
Species: Xenopus tropicalis
Database: Gene Ontology annotations
Description: The chemical reactions and pathways resulting in the formation of chitin, a linear polysaccharide consisting of beta-(1->4)-linked N-acetyl-D-glucosamine residues.
Identifier: GO:0006031
Synonyms: beta-1,4-linked N-acetylglucosamine biosynthesis; beta-1,4-linked N-acetylglucosamine biosynthetic process; chitin anabolism; chitin biosynthesis; chitin formation; chitin synthesis
Parent terms: is a aminoglycan biosynthetic process; is a chitin metabolic process; is a glucosamine-containing compound biosynthetic process
Aspect: biological process
Evidence codes: IBA biological aspect of ancestor

Genes annotated directly (1):
- LOC105947355 (chitin synthase chs-2-like): involved in, IBA
